Organism: Homo sapiens
Source: miEAA, miRWalk Diseases mature

microRNAs (5):
- hsa-miR-296-5p
- hsa-miR-129-5p
- hsa-miR-145-5p
- hsa-miR-182-5p
- hsa-miR-21-5p

microRNA set: Carcinoma in Situ
